PROX2 (prospero homeobox 2)
Homo sapiens, ChEA3 tissue library, adipose

Content: genes co-expressed with the factor in samples of this tissue

Co-expressed genes (300):
NR2C2, PIKFYVE, ZNF736, ZNF621, MON2, DENND11, ATG2B, N4BP2L2, DDX17, ZNF441, SCAF11, NSD3, ZNF224, ZDHHC21, MYSM1, ZC3H11A, CTD-2245F17.3, ZKSCAN8, ANGEL2, OGT, ZBTB44, ZNF33A, AKAP11, CEP162, SP1,
ZNF655, SETD7, MBTD1, DMTF1, DDR2, SENP6, XRN1, ZNF107, B4GALNT2, MKLN1, KDM7A, RP11-632K20.7, ABCA5, TEAD1, ZNF84, SMAD4, TASOR, ALG10B, RELCH, KANSL1L, ZNF841, BLTP1, OGA, KLHL24, ITSN2,
KRIT1, BICRAL, TRMT10B, ELK4, ZNF75D, TNRC6A, ARHGAP29, ZNF160, ALG13, BTAF1, ZMYM6, INPP4A, CCNT2, MAP3K2, ATF7IP, PTGR3, FOXJ3, THUMPD1, BRWD1, DGKE, PKN2, CH17-472G23.4, CYP2R1, ZNF354C, ESYT2,
PDE6C, COL25A1, RNPC3, TARBP1, NKTR, RGL4, TEP1, CCDC39, MIS18BP1, CLASP2, REV1, PPP4R1L, TSSK4, DPP8, YTHDC2, SH3D19, NBPF19, GPR155, ZNF587, ZNF292, ZNF780B, ABCA10, STRN, NBPF10, TACC1,
ALPK1, EPB41L2, GOLGA4, PCF11, CARF, NPHP3, ABCA9, CCDC66, PFN1P2, UBR5, MCC, ITGA1, RBM26, DDX6, RP11-454L9.2, AGTPBP1, DGKH, ARHGAP21, RIF1, VPS13C, TCF4, AGO4, AHCTF1, CREBRF, AC013461.1,
AC024560.3, DOP1A, AC073850.6, CNTNAP3B, CTD-2010I16.1, RCOR3, SETX, CCDC186, PPM1A, MED13L, ZNF507, BRWD3, RASA2, DICER1, SPAG9, DPY19L2P1, KLF8, ZNF24, BRAF, CPSF6, ABLIM1, AL354822.1, ZFC3H1, DNAJB14, ATG14,
SMARCA2, SNTB2, VPS13A, RNF180, RP11-762H8.2, INO80D, PCMTD1, ZNF326, PHC3, LYST, CEP120, RRN3P1, ZBTB34, ZDHHC17, SGK3, FRYL, SMC5, RP11-536L3.4, RP13-210D15.8, PRP4K, EXOC6B, RP11-488L18.4, POLI, RMND5A, ZNF704,
GHR, TTC3, PTPN4, FIGN, GIT2, CAPS2, FHIP2A, BNIP2, FOXN2, CCDC14, STARD9, PLEKHH2, PTPN11, HYCC2, CEP126, ZMAT1, CRYBG3, SENP7, SF3B1, FPGT-TNNI3K, EEA1, COBLL1, MARCHF6, ZNF514, RBL2,
ARHGEF6, PAXBP1, TTC14, MDM4, TBL1XR1, GATAD1, PREX2, LRCH1, MYO6, USP45, SMG1, EIF4EBP2, KDM4C, SESTD1, ZNF780A, KIDINS220, SYNJ1, CPED1, TMTC1, SLC35A3, ATP2B4, ARID4A, HIPK3, FNBP4, GVINP1,
ZNF451, TENM1, MFSD8, PEX1, RAB11FIP1P1, DNAAF9, ZNF776, PNISR, MARF1, CFLAR, CRYZP1, KLHL3, DZIP3, ARPP19, BCL2, MBNL1, ZNF280D, PHLDB2, MGAT4A, CEP57, TANC1, KLF3, ZNF136, TRIM33, WDR27,
SIK2, KDM3A, ELF2, RIMKLB, EPS15, DNM3, ATOSA, ENOSF1, CEP68, DLG1, G2E3, CNTRL, PBRM1, LATS1, RBMS3, RP11-192M23.1, SLK, PP2D1, ST8SIA4, PTAR1, UBR3, HECA, MSS51, ZNF680, CFAP44,
ZBTB37, PJA2, ZBTB1, CNOT6L, LUC7L2, HP1BP3, SFPQ, FMO5, U2SURP, CTC-493P15.2, DDHD1, CILK1, HCFC2, CDS2, TBC1D12, ATXN1L, LRP6, RP11-460N11.2, DCP2, STAG3, USP34, PLEKHM3, FMNL2, UBR2, ZNF662
